Organism: Homo sapiens
Source: Harmonizome dataset Rummagene Transcription Factor Associations 2026
Set type: transcription factor
Association: gene-transcription factor associations from automated text-mining of biomedical literature
Measurement: association by text-mining

Genes (57):
- ACTR1B (actin related protein 1B)
- APEH (acylaminoacyl-peptide hydrolase)
- APH1A (aph-1A gamma-secretase subunit)
- API5 (apoptosis inhibitor 5)
- ARL14EP (ARF like GTPase 14 effector protein)
- B4GALT1 (beta-1,4-galactosyltransferase 1)
- BBX (BBX high mobility group box domain containing)
- BCKDHA (branched chain keto acid dehydrogenase E1 subunit alpha)
- CCDC90B (coiled-coil domain containing 90B)
- CCNH (cyclin H)
- CEBPZOS (CEBPZ opposite strand)
- CEP57 (centrosomal protein 57)
- DBP (D-box binding PAR bZIP transcription factor)
- DUSP12 (dual specificity phosphatase 12)
- EIF3B (eukaryotic translation initiation factor 3 subunit B)
- ERGIC2 (ERGIC and golgi 2)
- FBL (fibrillarin rRNA 2'-O-methyltransferase)
- FOXN3 (forkhead box N3)
- GFUS (GDP-L-fucose synthase)
- HAX1 (HCLS1 associated protein X-1)
- HEXA (hexosaminidase subunit alpha)
- HINT2 (histidine triad nucleotide binding protein 2)
- JAGN1 (jagunal vesicle mediated transporter 1)
- MAD1L1 (mitotic arrest deficient 1 like 1)
- MCRS1 (microspherule protein 1)
- MFAP1 (microfibril associated protein 1)
- MRPL36 (mitochondrial ribosomal protein L36)
- MRPL38 (mitochondrial ribosomal protein L38)
- MRPL9 (mitochondrial ribosomal protein L9)
- MRPS18B (mitochondrial ribosomal protein S18B)
- MRPS7 (mitochondrial ribosomal protein S7)
- NAA20 (N-alpha-acetyltransferase 20, NatB catalytic subunit)
- NDUFA8 (NADH:ubiquinone oxidoreductase subunit A8)
- NGRN (neugrin, neurite outgrowth associated)
- NUDT5 (nudix hydrolase 5)
- PHAX (phosphorylated adaptor for RNA export)
- PHF5A (PHD finger protein 5A)
- PHPT1 (phosphohistidine phosphatase 1)
- PPHLN1 (periphilin 1)
- PPWD1 (peptidylprolyl isomerase domain and WD repeat containing 1)
- PRRC2B (proline rich coiled-coil 2B)
- PSENEN (presenilin enhancer, gamma-secretase subunit)
- RELA (RELA proto-oncogene, NF-kB subunit)
- RPIA (ribose 5-phosphate isomerase A)
- SATB1 (SATB homeobox 1)
- SMARCC1 (SWI/SNF related BAF chromatin remodeling complex subunit C1)
- SSB (small RNA binding exonuclease protection factor La)
- ST3GAL1 (ST3 beta-galactoside alpha-2,3-sialyltransferase 1)
- STIP1 (stress induced phosphoprotein 1)
- SUMF2 (sulfatase modifying factor 2)
- TBP (TATA-box binding protein)
- THYN1 (thymocyte nuclear protein 1)
- TMEM141 (transmembrane protein 141)
- TSR3 (TSR3 ribosome maturation factor)
- XPA (XPA, DNA damage recognition and repair factor)
- YDJC (YdjC chitooligosaccharide deacetylase homolog)
- ZBTB44 (zinc finger and BTB domain containing 44)

Gene set: PMC11665843-SYB2-18-218-s001.pdf-132-TCF12_TCF12
Study: PMC11665843
